# abnormal tarsal response

Organism: Drosophila melanogaster
Source: FlyBase phenotype annotations (phenotypic class, or the anatomical structure affected)
Aspect: phenotypic class

Phenotype that is any abnormality in or absense of proboscis extension reflex in response to a sugar stimulus via taste sensilla on the tarsus.

Genes whose perturbation gives this phenotype (5):
- Ir56b (Ionotropic receptor 56b): Ir56b<1.CRISPR> PMID:35294865
- cab (cabbage): cab<1> PMID:6808513
- dnc (dunce): Pde4<unspecified> PMID:6808513
- DopEcR (Dopamine/Ecdysteroid receptor): DopEcR<c02142> (chemical conditional) PMID:22304923; DopEcR<c02142> (nutrition conditional) PMID:22304923
- tap (target of Poxn): tap<hs.PL> (heat sensitive) PMID:9551861

Identifier: FBcv:0000406
Synonyms: tarsal response defective
Parent terms: is a abnormal proboscis extension reflex
